Organism: Homo sapiens
Source: miEAA, miRPathDB GO Biological process mature

microRNAs (7):
hsa-miR-1255a, hsa-miR-1255b-5p, hsa-miR-25-3p, hsa-miR-424-3p, hsa-miR-4464, hsa-miR-4748, hsa-miR-548ad-3p

microRNA set: regulation of translational elongation
